Organism: Homo sapiens
Source: Harmonizome dataset ENCODE Transcription Factor Targets (part 3 of 4)
Set type: transcription factor
Association: target gene-transcription factor associations by binding of transcription factor near transcription start site of gene
Measurement: transcription factor DNA-binding by ChIP-seq

Genes, continued:
FKBP7, FKBP8, FKBP9, FKBP9P1, FKBPL, FKRP, FKSG29, FKTN, FLACC1, FLAD1, FLCN, FLG, FLI1, FLII, FLJ13224, FLJ16779, FLJ21408, FLJ22184, FLJ23867, FLJ25758, FLJ30679, FLJ33534, FLJ33581, FLJ36000, FLJ36777,
FLJ37035, FLJ39080, FLJ40194, FLJ41941, FLJ42102, FLJ42351, FLJ42393, FLJ42627, FLJ43879, FLJ44511, FLJ44635, FLJ45079, FLJ45513, FLNA, FLNB, FLNC, FLOT1, FLOT2, FLRT1, FLRT2, FLRT3, FLT1, FLT3, FLT3LG, FLT4,
FLVCR1, FLVCR1-DT, FLVCR2, FLYWCH1, FLYWCH2, FMC1, FMN1, FMN2, FMNL1, FMNL2, FMNL3, FMO1, FMO2, FMO4, FMO5, FMO6P, FMOD, FMR1, FMR1-AS1, FMR1NB, FN1, FN3K, FN3KRP, FNBP1, FNBP1L,
FNBP4, FNDC1, FNDC10, FNDC11, FNDC3A, FNDC3B, FNDC4, FNDC5, FNDC7, FNDC8, FNDC9, FNIP1, FNIP2, FNTA, FNTB, FOCAD, FOLH1, FOLH1B, FOLR1, FOLR2, FOLR3, FOS, FOSB, FOSL1, FOSL2,
FOXA1, FOXA2, FOXA3, FOXB1, FOXB2, FOXC1, FOXC2, FOXD1, FOXD2, FOXD3, FOXD4, FOXE1, FOXE3, FOXF1, FOXF2, FOXG1, FOXH1, FOXI1, FOXI2, FOXI3, FOXJ1, FOXJ2, FOXJ3, FOXK1, FOXK2,
FOXL1, FOXL2, FOXL2NB, FOXM1, FOXN2, FOXN3, FOXN4, FOXO1, FOXO3, FOXO3B, FOXO4, FOXO6, FOXP1, FOXP2, FOXP4, FOXQ1, FOXR1, FOXR2, FOXRED1, FOXRED2, FOXS1, FPGS, FPGT, FPGT-TNNI3K, FPR1,
FPR2, FPR3, FRA10AC1, FRAS1, FRAT1, FRAT2, FREM1, FREM2, FREM3, FREY1, FRG1, FRG1BP, FRG2B, FRK, FRMD1, FRMD3, FRMD4A, FRMD4B, FRMD5, FRMD6, FRMD6-AS1, FRMD7, FRMD8, FRMD8P1, FRMPD1,
FRMPD2, FRMPD4, FRRS1, FRRS1L, FRS2, FRS3, FRY, FRYL, FRZB, FSAF1, FSBP, FSCB, FSCN1, FSCN2, FSCN3, FSD1, FSD1L, FSD2, FSHB, FSHR, FSIP1, FSIP2, FST, FSTL1, FSTL3,
FSTL4, FSTL5, FTCD, FTCDNL1, FTH1, FTHL17, FTL, FTLP10, FTO, FTSJ1, FTSJ3, FTX, FUBP1, FUBP3, FUCA1, FUCA2, FUNDC1, FUNDC2, FUOM, FURIN, FUS, FUT1, FUT2, FUT3, FUT4,
FUT6, FUT7, FUT8, FUT9, FUZ, FXN, FXR1, FXR2, FXYD1, FXYD2, FXYD3, FXYD5, FXYD6, FXYD6-FXYD2, FXYD7, FYB2, FYCO1, FYN, FYTTD1, FZD1, FZD10, FZD2, FZD3, FZD4, FZD5,
FZD6, FZD7, FZD8, FZD9, FZR1, G0S2, G2E3, G3BP1, G3BP2, G6PC1, G6PC2, G6PC3, G6PD, GAA, GAB1, GAB2, GAB3, GAB4, GABARAP, GABARAPL1, GABARAPL2, GABARAPL3, GABBR1, GABBR2, GABPA,
GABPB1, GABPB1-IT1, GABPB2, GABRA1, GABRA2, GABRA3, GABRA4, GABRA5, GABRA6, GABRB1, GABRB2, GABRB3, GABRD, GABRE, GABRG3, GABRP, GABRQ, GABRR1, GABRR2, GABRR3, GAD1, GAD2, GADD45A, GADD45B, GADD45G,
GADD45GIP1, GADL1, GAGE12F, GAGE2A, GAGE2C, GAGE2D, GAGE2E, GAGE4, GAGE5, GAGE7, GAK, GAL, GAL3ST1, GAL3ST2, GAL3ST3, GAL3ST4, GALC, GALE, GALK1, GALK2, GALM, GALNS, GALNT1, GALNT10, GALNT11,
GALNT12, GALNT13, GALNT14, GALNT15, GALNT16, GALNT18, GALNT2, GALNT3, GALNT4, GALNT5, GALNT6, GALNT7, GALNT8, GALNT9, GALNTL5, GALNTL6, GALP, GALR1, GALR2, GALR3, GALT, GAMT, GAN, GANAB, GANC,
GAP43, GAPDH, GAPDHS, GAPT, GAPVD1, GAR1, GAREM1, GAREM2, GARIN1A, GARIN1B, GARIN2, GARIN3, GARIN4, GARIN5A, GARIN5B, GARIN6, GARNL3, GARRE1, GARS1, GART, GAS1, GAS2, GAS2L1, GAS2L2, GAS2L3,
GAS5, GAS6, GAS7, GAS8-AS1, GASK1A, GASK1B, GATA1, GATA2, GATA3, GATA4, GATA5, GATA6, GATAD1, GATAD2A, GATAD2B, GATB, GATC, GATD3, GATM, GBA1, GBA1LP, GBA2, GBA3, GBE1, GBF1,
GBGT1, GBP1, GBP1P1, GBP2, GBP3, GBP4, GBP5, GBP6, GBP7, GBX1, GBX2, GC, GCA, GCAT, GCC1, GCC2, GCDH, GCFC2, GCG, GCGR, GCH1, GCHFR, GCK, GCKR, GCLC,
GCLM, GCM1, GCM2, GCN1, GCNA, GCNT1, GCNT2, GCNT3, GCNT4, GCNT7, GCOM1, GCSAM, GCSAML, GCSH, GDA, GDAP1, GDAP1L1, GDAP2, GDE1, GDF1, GDF10, GDF11, GDF15, GDF2, GDF3,
GDF5, GDF6, GDF7, GDF9, GDI1, GDI2, GDNF, GDPD1, GDPD2, GDPD3, GDPD4, GDPD5, GDPGP1, GEM, GEMIN2, GEMIN4, GEMIN5, GEMIN6, GEMIN7, GEMIN8, GEMIN8P4, GEN1, GET3, GET4, GFAP,
GFER, GFI1, GFI1B, GFM1, GFM2, GFOD1, GFOD2, GFPT1, GFPT2, GFRA1, GFRA2, GFRA3, GFRA4, GFRAL, GGA1, GGA2, GGA3, GGACT, GGCT, GGCX, GGH, GGN, GGNBP1, GGNBP2, GGPS1,
GGT1, GGT3P, GGT5, GGT6, GGT7, GGT8P, GGTA1P, GGTLC1, GGTLC2, GH1, GH2, GHDC, GHITM, GHR, GHRH, GHRHR, GHRL, GHRLOS, GHSR, GID4, GID8, GIGYF1, GIGYF2, GIMAP1, GIMAP1-GIMAP5,
GIMAP2, GIMAP3P, GIMAP4, GIMAP5, GIMAP6, GIMAP7, GIMAP8, GIMD1, GIN1, GINM1, GINS1, GINS2, GINS3, GINS4, GIP, GIPC1, GIPC2, GIPC3, GIPR, GIT1, GIT2, GJA1, GJA10, GJA3, GJA4,
GJA5, GJB1, GJB2, GJB3, GJB4, GJB5, GJB6, GJB7, GJC1, GJC2, GJC3, GJD2, GJD3, GJD4, GK, GK2, GK5, GKAP1, GKN1, GLA, GLB1, GLB1L, GLB1L2, GLB1L3, GLCCI1,
GLCE, GLDC, GLDN, GLE1, GLG1, GLI1, GLI2, GLI3, GLI4, GLIPR1, GLIPR1L1, GLIPR1L2, GLIPR2, GLIS1, GLIS2, GLIS3, GLIS3-AS1, GLMN, GLMP, GLO1, GLOD4, GLOD5, GLP1R, GLP2R, GLRA1,
GLRA2, GLRA3, GLRA4, GLRB, GLRX, GLRX2, GLRX3, GLRX5, GLS, GLS2, GLT1D1, GLT8D1, GLT8D2, GLTP, GLTPD2, GLUD1, GLUD2, GLUL, GLYAT, GLYATL1, GLYATL2, GLYATL3, GLYCAM1, GLYCTK, GLYR1,
GM2A, GMCL1, GMDS, GMEB1, GMEB2, GMFB, GMFG, GMIP, GML, GMNC, GMNN, GMPPA, GMPPB, GMPR, GMPR2, GMPS, GNA11, GNA12, GNA13, GNA14, GNA15, GNAI1, GNAI2, GNAI3, GNAL,
GNAO1, GNAO1-AS1, GNAQ, GNAS, GNAS-AS1, GNAT1, GNAT2, GNAT3, GNAZ, GNB1, GNB1L, GNB2, GNB3, GNB4, GNB5, GNE, GNG10, GNG11, GNG12, GNG13, GNG2, GNG3, GNG4, GNG5, GNG7,
GNG8, GNGT1, GNGT2, GNL1, GNL2, GNL3, GNL3L, GNLY, GNMT, GNPAT, GNPDA1, GNPDA2, GNPNAT1, GNPTAB, GNPTG, GNRH1, GNRH2, GNRHR, GNRHR2, GNS, GOLGA1, GOLGA2, GOLGA2P2Y, GOLGA2P3Y, GOLGA3,
GOLGA4, GOLGA5, GOLGA6A, GOLGA6L5P, GOLGA7, GOLGA7B, GOLGA8A, GOLGA8B, GOLGB1, GOLIM4, GOLM1, GOLM2, GOLPH3, GOLPH3L, GOLT1A, GOLT1B, GON4L, GON7, GOPC, GORAB, GORASP1, GORASP2, GOSR1, GOSR2, GOT1,
GOT1L1, GOT2, GP1BA, GP1BB, GP2, GP5, GP6, GP9, GPA33, GPAA1, GPALPP1, GPAM, GPANK1, GPAT2, GPAT3, GPAT4, GPATCH1, GPATCH11, GPATCH2, GPATCH2L, GPATCH3, GPATCH4, GPATCH8, GPBAR1, GPBP1,
GPBP1L1, GPC1, GPC2, GPC3, GPC4, GPC5, GPC6, GPCPD1, GPD1, GPD1L, GPD2, GPER1, GPHA2, GPHB5, GPHN, GPHRA, GPHRB, GPI, GPIHBP1, GPKOW, GPLD1, GPM6A, GPM6B, GPN1, GPN2,
GPN3, GPNMB, GPR101, GPR107, GPR108, GPR119, GPR12, GPR132, GPR135, GPR137, GPR137B, GPR137C, GPR139, GPR142, GPR143, GPR146, GPR148, GPR149, GPR15, GPR150, GPR151, GPR152, GPR153, GPR155, GPR156,
GPR157, GPR158, GPR15LG, GPR160, GPR161, GPR162, GPR17, GPR171, GPR173, GPR174, GPR176, GPR18, GPR180, GPR183, GPR19, GPR20, GPR21, GPR22, GPR25, GPR26, GPR27, GPR3, GPR31, GPR33, GPR34,
GPR35, GPR37, GPR37L1, GPR39, GPR4, GPR45, GPR50, GPR52, GPR55, GPR6, GPR61, GPR62, GPR63, GPR65, GPR68, GPR75, GPR75-ASB3, GPR78, GPR82, GPR83, GPR84, GPR85, GPR87, GPR88, GPRASP1,
GPRASP2, GPRASP3, GPRC5A, GPRC5B, GPRC5C, GPRC6A, GPRIN1, GPRIN2, GPRIN3, GPS1, GPS2, GPSM1, GPSM2, GPSM3, GPT, GPT2, GPX1, GPX2, GPX3, GPX4, GPX5, GPX7, GPX8, GRAMD1A, GRAMD1B,
GRAMD1C, GRAMD2A, GRAMD2B, GRAMD4, GRAP, GRAP2, GRAPL, GRB10, GRB14, GRB2, GRB7, GREB1, GREB1L, GREM1, GREM2, GRHL1, GRHL2, GRHL3, GRHPR, GRIA1, GRIA2, GRIA3, GRIA4, GRID1, GRID2,
GRID2IP, GRIFIN, GRIK1, GRIK1-AS1, GRIK1-AS2, GRIK2, GRIK3, GRIK4, GRIK5, GRIN1, GRIN2A, GRIN2B, GRIN2C, GRIN2D, GRIN3A, GRIN3B, GRINA, GRIP1, GRIP2, GRIPAP1, GRK1, GRK2, GRK3, GRK4, GRK5,
GRK6, GRK7, GRM1, GRM2, GRM3, GRM4, GRM5, GRM6, GRM7, GRM8, GRN, GRP, GRPEL1, GRPEL2, GRPR, GRSF1, GRTP1, GRWD1, GRXCR1, GRXCR2, GSAP, GSC, GSC2, GSDMB, GSDMD,
GSDME, GSE1, GSG1, GSG1L, GSK3A, GSK3B, GSKIP, GSN, GSPT1, GSPT2, GSR, GSS, GSTA1, GSTA2, GSTA3, GSTA4, GSTA5, GSTCD, GSTK1, GSTM1, GSTM2, GSTM2P1, GSTM3, GSTM4, GSTM5,
GSTO1, GSTO2, GSTP1, GSTT1, GSTT2, GSTT2B, GSTT4, GSTTP2, GSTZ1, GSX1, GSX2, GTF2A1, GTF2A1L, GTF2A2, GTF2B, GTF2E1, GTF2E2, GTF2F1, GTF2F2, GTF2H1, GTF2H2, GTF2H2B, GTF2H2C, GTF2H2C_2, GTF2H3,
GTF2H4, GTF2H5, GTF2I, GTF2IP1, GTF2IRD1, GTF2IRD2, GTF2IRD2B, GTF3A, GTF3C1, GTF3C2, GTF3C3, GTF3C4, GTF3C5, GTF3C6, GTPBP1, GTPBP10, GTPBP2, GTPBP3, GTPBP4, GTPBP6, GTPBP8, GTSE1, GTSE1-DT, GTSF1, GTSF1L,
GUCA1A, GUCA1B, GUCA2A, GUCD1, GUCY1A1, GUCY1A2, GUCY1B1, GUCY1B2, GUCY2C, GUCY2D, GUCY2EP, GUCY2F, GUCY2GP, GUF1, GUK1, GULOP, GULP1, GUSB, GUSBP1, GUSBP10, GUSBP11, GUSBP2, GUSBP3, GUSBP4, GUSBP5,
GVINP1, GXYLT1, GXYLT2, GYG1, GYG2, GYG2P1, GYPA, GYPB, GYPC, GYPE, GYS1, GYS2, GZF1, GZMA, GZMB, GZMH, GZMK, GZMM, H1-0, H1-1, H1-10, H1-10-AS1, H1-2, H1-3, H1-4,
H1-5, H1-6, H1-7, H1-9P, H19, H2AB1, H2AB2, H2AB3, H2AC11, H2AC12, H2AC13, H2AC14, H2AC15, H2AC16, H2AC17, H2AC18, H2AC19, H2AC20, H2AC21, H2AC25, H2AC2P, H2AC4, H2AC6, H2AC7, H2AC8,
H2AJ, H2AX, H2AZ1, H2AZ2, H2BC10, H2BC11, H2BC12, H2BC13, H2BC14, H2BC15, H2BC17, H2BC18, H2BC20P, H2BC21, H2BC26, H2BC27P, H2BC3, H2BC4, H2BC5, H2BC6, H2BC7, H2BC8, H2BC9, H2BP1, H2BP2,
H2BW1, H2BW2, H2BW4P, H3-3A, H3-3B, H3-4, H3-5, H3C1, H3C10, H3C11, H3C12, H3C13, H3C14, H3C15, H3C2, H3C3, H3C4, H3C6, H3C7, H3C8, H3P6, H4C1, H4C11, H4C12, H4C13,
H4C14, H4C15, H4C16, H4C2, H4C3, H4C4, H4C5, H4C6, H4C7, H4C8, H4C9, H6PD, HAAO, HABP2, HABP4, HACD1, HACD2, HACD3, HACD4, HACE1, HACL1, HACL2, HADH, HADHA, HADHB,
HAGH, HAGHL, HAL, HAMP, HAND1, HAND2, HAND2-AS1, HAO1, HAO2, HAP1, HAPLN1, HAPLN2, HAPLN3, HAPLN4, HAPSTR1, HAR1A, HAR1B, HARBI1, HARS1, HARS2, HAS1, HAS2, HAS2-AS1, HAS3, HASPIN,
HAT1, HAUS1, HAUS2, HAUS3, HAUS4, HAUS5, HAUS6, HAUS7, HAUS8, HAVCR1, HAVCR2, HAX1, HBA1, HBA2, HBB, HBBP1, HBD, HBE1, HBEGF, HBG1, HBG2, HBM, HBP1, HBQ1, HBS1L,
HBZ, HCAR1, HCAR2, HCAR3, HCCAT5, HCCS, HCFC1, HCFC1R1, HCFC2, HCG11, HCG18, HCG25, HCG26, HCG4, HCK, HCLS1, HCN1, HCN2, HCN3, HCN4, HCRT, HCRTR1, HCRTR2, HCST, HDAC1,
HDAC10, HDAC11, HDAC2, HDAC3, HDAC4, HDAC5, HDAC6, HDAC7, HDAC8, HDAC9, HDDC2, HDDC3, HDGF, HDGFL1, HDGFL2, HDGFL3, HDHD2, HDHD3, HDHD5, HDHD5-AS1, HDIP1, HDLBP, HDX, HEATR1, HEATR3,
HEATR4, HEATR5A, HEATR5B, HEATR6, HEATR9, HEBP1, HEBP2, HECA, HECTD1, HECTD2, HECTD3, HECTD4, HECW1, HECW2, HEG1, HELB, HELLS, HELQ, HELT, HELZ, HELZ2, HEMGN, HEMK1, HENMT1, HEPACAM,
HEPACAM2, HEPH, HEPHL1, HEPN1, HERC1, HERC2, HERC2P2, HERC2P3, HERC2P7, HERC2P9, HERC3, HERC4, HERC5, HERC6, HERPUD1, HERPUD2, HES1, HES2, HES3, HES4, HES5, HES6, HES7, HESX1, HEXA,
HEXA-AS1, HEXB, HEXD, HEXIM1, HEXIM2, HEY1, HEY2, HEYL, HFE, HFM1, HGC6.3, HGD, HGF, HGFAC, HGH1, HGS, HGSNAT, HHAT, HHATL, HHEX, HHIP, HHIPL1, HHIPL2, HHLA1, HHLA2,
HIBADH, HIBCH, HIC1, HIC2, HID1, HIF1A, HIF1A-AS2, HIF1AN, HIF3A, HIGD1A, HIGD1B, HIGD1C, HIGD2A, HIGD2B, HIKESHI, HILPDA, HINFP, HINT1, HINT2, HINT3, HIP1, HIP1R, HIPK1, HIPK2, HIPK3,
HIPK4, HIRA, HIRIP3, HIVEP1, HIVEP2, HIVEP3, HJURP, HJV, HK1, HK2, HK3, HKDC1, HLA-A, HLA-DMA, HLA-DMB, HLA-DOA, HLA-DPB2, HLA-DQA1, HLA-DQB1, HLA-DRB5, HLA-DRB6, HLA-E, HLA-F, HLA-H, HLA-L,
HLCS, HLF, HLTF, HLX, HM13, HMBOX1, HMBS, HMCES, HMCN1, HMG20A, HMG20B, HMGA1, HMGA1P7, HMGA2, HMGB1, HMGB2, HMGB3, HMGB3P1, HMGB4, HMGCL, HMGCLL1, HMGCR, HMGCS1, HMGCS2, HMGN1,
HMGN2, HMGN2P46, HMGN3, HMGN4, HMGN5, HMGXB3, HMGXB4, HMHB1, HMMR, HMOX1, HMOX2, HMSD, HMX1, HMX2, HMX3, HNF1A, HNF1A-AS1, HNF1B, HNF4A, HNMT, HNRNPA0, HNRNPA1, HNRNPA1L2, HNRNPA1P10, HNRNPA2B1,
HNRNPA3, HNRNPA3P1, HNRNPAB, HNRNPC, HNRNPD, HNRNPDL, HNRNPF, HNRNPH1, HNRNPH2, HNRNPH3, HNRNPK, HNRNPKP3, HNRNPL, HNRNPLL, HNRNPM, HNRNPR, HNRNPU, HNRNPUL1, HNRNPUL2, HNRNPUL2-BSCL2, HOATZ, HOGA1, HOMER1, HOMER2, HOMER3,
HOMEZ, HOOK1, HOOK2, HOOK3, HOPX, HORMAD2, HOTAIR, HOTAIRM1, HOTTIP, HOXA1, HOXA10, HOXA10-HOXA9, HOXA11, HOXA11-AS, HOXA13, HOXA2, HOXA3, HOXA4, HOXA5, HOXA6, HOXA7, HOXA9, HOXB1, HOXB13, HOXB2,
HOXB3, HOXB4, HOXB5, HOXB6, HOXB7, HOXB8, HOXB9, HOXC10, HOXC11, HOXC12, HOXC13, HOXC4, HOXC5, HOXC6, HOXC8, HOXC9, HOXD1, HOXD10, HOXD11, HOXD12, HOXD13, HOXD3, HOXD4, HOXD8, HOXD9,
HP, HP1BP3, HPCA, HPCAL1, HPCAL4, HPD, HPDL, HPF1, HPGD, HPGDS, HPN, HPR, HPRT1, HPS1, HPS3, HPS4, HPS5, HPS6, HPSE, HPSE2, HPVC1, HPX, HR, HRAS, HRC,
HRCT1, HRG, HRH1, HRH2, HRH3, HRK, HRNR, HROB, HS1BP3, HS2ST1, HS3ST1, HS3ST2, HS3ST3A1, HS3ST3B1, HS3ST4, HS3ST5, HS3ST6, HS6ST1, HS6ST2, HS6ST3, HSBP1, HSBP1L1, HSCB, HSD11B1, HSD11B1L,
HSD11B2, HSD17B1, HSD17B10, HSD17B11, HSD17B12, HSD17B13, HSD17B14, HSD17B2, HSD17B4, HSD17B6, HSD17B7, HSD17B7P2, HSD17B8, HSD3B1, HSD3B2, HSD3B7, HSD3BP4, HSD52, HSDL1, HSDL2, HSF1, HSF2, HSF2BP, HSF4, HSF5,
HSFX1, HSFX2, HSFY1, HSFY2, HSH2D, HSP90AA1, HSP90AA4P, HSP90AA6P, HSP90AB1, HSP90AB3P, HSP90AB4P, HSP90B1, HSP90B3P, HSPA12A, HSPA12B, HSPA13, HSPA14, HSPA1L, HSPA2, HSPA4, HSPA4L, HSPA5, HSPA6, HSPA7, HSPA8,
HSPA9, HSPB1, HSPB2, HSPB2-C11orf52, HSPB3, HSPB6, HSPB7, HSPB8, HSPB9, HSPBAP1, HSPBP1, HSPD1, HSPE1, HSPE1-MOB4, HSPG2, HSPH1, HTATIP2, HTATSF1, HTN1, HTR1A, HTR1B, HTR1D, HTR1E, HTR1F, HTR2A,
HTR2B, HTR2C, HTR3A, HTR3B, HTR3E, HTR4, HTR5A, HTR5BP, HTR6, HTR7, HTR7P1, HTRA1, HTRA2, HTRA3, HTRA4, HTT, HTT-AS, HULC, HUNK, HUS1, HUS1B, HUWE1, HVCN1, HYAL1, HYAL2,
HYAL3, HYAL4, HYAL6P, HYCC1, HYCC2, HYDIN, HYI, HYKK, HYLS1, HYMAI, HYOU1, HYPK, IAH1, IAPP, IARS1, IARS2, IBA57, IBTK, ICA1, ICA1L, ICAM1, ICAM2, ICAM3, ICAM4, ICAM5,
ICE1, ICE2, ICMT, ICOS, ICOSLG, ID1, ID2, ID2B, ID3, ID4, IDE, IDH1, IDH2, IDH3A, IDH3B, IDH3G, IDI1, IDI2, IDI2-AS1, IDNK, IDO1, IDS, IDUA, IER2, IER3,
IER3IP1, IER5, IER5L, IFFO1, IFFO2, IFI16, IFI27, IFI27L1, IFI27L2, IFI30, IFI35, IFI44, IFI44L, IFI6, IFIH1, IFIT1, IFIT1B, IFIT2, IFIT3, IFIT5, IFITM1, IFITM10, IFITM2, IFITM3, IFITM5,
IFNA1, IFNA10, IFNA14, IFNA16, IFNA17, IFNA2, IFNA4, IFNA5, IFNA6, IFNA7, IFNA8, IFNAR1, IFNAR2, IFNB1, IFNE, IFNG, IFNGR1, IFNGR2, IFNK, IFNL1, IFNL2, IFNL3, IFNLR1, IFNW1, IFRD1,
IFRD2, IFT122, IFT140, IFT172, IFT20, IFT22, IFT25, IFT27, IFT38, IFT43, IFT46, IFT52, IFT57, IFT74, IFT80, IFT81, IFT88, IFTAP, IGBP1, IGBP1P1, IGDCC3, IGDCC4, IGF1, IGF1R, IGF2,
IGF2-AS, IGF2BP1, IGF2BP2, IGF2BP2-AS1, IGF2BP3, IGF2R, IGFALS, IGFBP1, IGFBP2, IGFBP3, IGFBP4, IGFBP5, IGFBP6, IGFBP7, IGFBPL1, IGFL3, IGFLR1, IGFN1, IGHMBP2, IGIP, IGLL3P, IGLL5, IGLON5, IGSF1, IGSF10,
IGSF11, IGSF21, IGSF22, IGSF23, IGSF3, IGSF5, IGSF6, IGSF8, IGSF9, IGSF9B, IHH, IK, IKBIP, IKBKB, IKBKE, IKBKG, IKZF1, IKZF2, IKZF3, IKZF4, IKZF5, IL10, IL10RA, IL10RB, IL11,
IL11RA, IL12A, IL12B, IL12RB1, IL12RB2, IL13, IL13RA1, IL13RA2, IL15, IL15RA, IL16, IL17A, IL17B, IL17C, IL17D, IL17RA, IL17RB, IL17RC, IL17RD, IL17RE, IL17REL, IL18, IL18BP, IL18R1, IL18RAP,
IL19, IL1A, IL1B, IL1R1, IL1R2, IL1RAP, IL1RAPL1, IL1RAPL2, IL1RN, IL2, IL20, IL20RA, IL20RB, IL21, IL21R, IL22, IL22RA1, IL22RA2, IL23A, IL24, IL25, IL26, IL27, IL27RA, IL2RA,
IL2RB, IL2RG, IL3, IL31, IL31RA, IL32, IL33, IL33R, IL34, IL36A, IL36B, IL36G, IL36R, IL36RN, IL38, IL3RA, IL4, IL40, IL4I1, IL4R, IL5, IL5RA, IL6, IL6R, IL6ST,
IL7, IL7R, IL9, IL9R, ILDR1, ILDR2, ILF2, ILF3, ILK, ILKAP, ILRUN, IMMP1L, IMMP2L, IMMT, IMP3, IMP4, IMPA1, IMPA2, IMPACT, IMPDH1, IMPDH2, IMPG1, INA, INAFM1, INAVA,
INCA1, INCENP, INE1, INE2, INF2, ING1, ING2, ING3, ING4, ING5, INGX, INHA, INHBA, INHBB, INHBC, INHBE, INIP, INKA1, INKA2, INMT, INMT-MINDY4, INO80, INO80B, INO80B-WBP1, INO80C,
INO80D, INO80E, INPP1, INPP4A, INPP4B, INPP5A, INPP5B, INPP5D, INPP5E, INPP5F, INPP5J, INPP5K, INPPL1, INS, INS-IGF2, INSC, INSIG1, INSIG2, INSL3, INSL4, INSL5, INSL6, INSM1, INSM2, INSR,
INSRR, INSYN1, INSYN2A, INSYN2B, INTS1, INTS10, INTS11, INTS12, INTS13, INTS15, INTS2, INTS3, INTS4, INTS4P2, INTS5, INTS6, INTS6L, INTS7, INTS8, INTS9, INTU, INVS, IP6K1, IP6K2, IP6K3,
IPCEF1, IPMK, IPO11, IPO13, IPO4, IPO5, IPO7, IPO8, IPO9, IPPK, IQCB1, IQCC, IQCE, IQCF2, IQCF3, IQCF4P, IQCH, IQCJ, IQCJ-SCHIP1, IQCK, IQCN, IQGAP1, IQGAP2, IQGAP3, IQSEC1,
IQSEC2, IQSEC3, IQUB, IRAG2, IRAK1, IRAK1BP1, IRAK2, IRAK3, IRAK4, IREB2, IRF1, IRF2, IRF2BP1, IRF2BP2, IRF2BPL, IRF3, IRF4, IRF5, IRF6, IRF7, IRF8, IRF9, IRGC, IRGM, IRGQ,
IRS1, IRS2, IRS4, IRX1, IRX2, IRX2-DT, IRX3, IRX4, IRX5, IRX6, ISCA1, ISCA2, ISCU, ISG15, ISG20, ISG20L2, ISL1, ISL2, ISLR, ISLR2, ISM1, ISM2, ISOC1, ISOC2, IST1,
ISX, ISY1, ISY1-RAB43, ISYNA1, ITCH, ITFG1, ITFG2, ITGA1, ITGA10, ITGA11, ITGA2, ITGA2B, ITGA3, ITGA4, ITGA5, ITGA6, ITGA7, ITGA8, ITGA9, ITGAE, ITGAL, ITGAM, ITGAV, ITGAX, ITGB1,
ITGB1BP1, ITGB1BP2, ITGB2, ITGB3, ITGB3BP, ITGB4, ITGB5, ITGB6, ITGB7, ITGB8, ITGBL1, ITIH1, ITIH2, ITIH3, ITIH4, ITIH5, ITIH6, ITK, ITLN1, ITLN2, ITM2A, ITM2B, ITM2C, ITPA, ITPK1,
ITPK1-AS1, ITPKA, ITPKB, ITPKC, ITPR1, ITPR2, ITPR3, ITPRID1, ITPRIP, ITPRIPL1, ITPRIPL2, ITSN1, ITSN2, IVD, IVL, IVNS1ABP, IWS1, IYD, IZUMO1, IZUMO1R, IZUMO2, IZUMO4, JADE1, JADE2, JADE3,
JAG1, JAG2, JAGN1, JAK1, JAK2, JAK3, JAKMIP1, JAKMIP2, JAKMIP3, JAM2, JAM3, JAML, JARID2, JAZF1, JAZF1-AS1, JCAD, JCHAIN, JDP2, JHY, JKAMP, JMJD1C, JMJD4, JMJD6, JMJD7, JMJD7-PLA2G4B,
JMJD8, JMY, JOSD1, JOSD2, JPH1, JPH2, JPH3, JPH4, JPT1, JPT2, JPX, JRK, JRKL, JSRP1, JTB, JUN, JUNB, JUND, JUP, KAAG1, KALRN, KANK1, KANK2, KANK3, KANK4,
KANSL1, KANSL1L, KANSL2, KANSL3, KARS1, KASH5, KAT14, KAT2A, KAT2B, KAT5, KAT6A, KAT6B, KAT7, KAT8, KATNA1, KATNAL1, KATNAL2, KATNB1, KATNBL1, KATNIP, KAZALD1, KAZN, KBTBD11, KBTBD12, KBTBD13,
KBTBD2, KBTBD3, KBTBD4, KBTBD6, KBTBD7, KBTBD8, KC6, KCMF1, KCNA1, KCNA2, KCNA3, KCNA4, KCNA5, KCNA6, KCNA7, KCNAB1, KCNAB2, KCNAB3, KCNB1, KCNB2, KCNC1, KCNC2, KCNC3, KCNC4, KCND1,
KCND2, KCND3, KCNE1, KCNE2, KCNE3, KCNE4, KCNE5, KCNF1, KCNG1, KCNG2, KCNG3, KCNG4, KCNH1, KCNH2, KCNH3, KCNH4, KCNH5, KCNH6, KCNH7, KCNH8, KCNIP1, KCNIP2, KCNIP4, KCNJ1, KCNJ10,
KCNJ11, KCNJ12, KCNJ13, KCNJ14, KCNJ15, KCNJ16, KCNJ18, KCNJ2, KCNJ3, KCNJ4, KCNJ5, KCNJ5-AS1, KCNJ6, KCNJ8, KCNJ9, KCNK1, KCNK10, KCNK12, KCNK13, KCNK15, KCNK16, KCNK17, KCNK18, KCNK2, KCNK3,
KCNK4, KCNK5, KCNK6, KCNK7, KCNK9, KCNMA1, KCNMB1, KCNMB2, KCNMB4, KCNN1, KCNN2, KCNN3, KCNN4, KCNQ1, KCNQ1DN, KCNQ1OT1, KCNQ2, KCNQ3, KCNQ4, KCNQ5, KCNRG, KCNS1, KCNS2, KCNS3, KCNT1,
KCNT2, KCNV1, KCNV2, KCP, KCTD1, KCTD10, KCTD11, KCTD12, KCTD13, KCTD14, KCTD15, KCTD16, KCTD17, KCTD18, KCTD19, KCTD2, KCTD20, KCTD21, KCTD3, KCTD4, KCTD5, KCTD6, KCTD7, KCTD8, KCTD9,
KDELR1, KDELR2, KDELR3, KDF1, KDM1A, KDM1B, KDM2A, KDM2B, KDM3A, KDM3B, KDM4A, KDM4B, KDM4C, KDM4D, KDM5A, KDM5B, KDM5C, KDM5D, KDM6A, KDM6B, KDM7A, KDM8, KDR, KDSR, KEAP1,
KEL, KERA, KHDC1, KHDC1L, KHDC3L, KHDC4, KHDRBS1, KHDRBS2, KHDRBS3, KHK, KHNYN, KHSRP, KIAA0040, KIAA0087, KIAA0232, KIAA0319, KIAA0319L, KIAA0408, KIAA0513, KIAA0586, KIAA0753, KIAA0825, KIAA0930, KIAA1143, KIAA1191,
KIAA1210, KIAA1217, KIAA1328, KIAA1549, KIAA1549L, KIAA1586, KIAA1614, KIAA1671, KIAA1755, KIAA1958, KIAA2013, KICS2, KIDINS220, KIF11, KIF12, KIF13A, KIF13B, KIF14, KIF15, KIF16B, KIF17, KIF18A, KIF18B, KIF19, KIF1A,
KIF1B, KIF1C, KIF20A, KIF20B, KIF21A, KIF21B, KIF22, KIF23, KIF24, KIF25, KIF26A, KIF26B, KIF27, KIF2A, KIF2B, KIF2C, KIF3A, KIF3B, KIF3C, KIF4A, KIF4B, KIF5A, KIF5B, KIF5C, KIF6,
KIF7, KIF9, KIFAP3, KIFBP, KIFC1, KIFC2, KIFC3, KIN, KIR2DL1, KIR2DL3, KIR2DS4, KIR3DL1, KIR3DL2, KIRREL1, KIRREL2, KIRREL3, KIRREL3-AS3, KISS1, KISS1R, KIT, KITLG, KIZ, KL, KLB, KLC1,
KLC2, KLC3, KLC4, KLF1, KLF10, KLF11, KLF12, KLF13, KLF14, KLF15, KLF16, KLF2, KLF3, KLF4, KLF5, KLF6, KLF7, KLF8, KLF9, KLHDC1, KLHDC10, KLHDC2, KLHDC3, KLHDC4, KLHDC7A,
KLHDC7B, KLHDC8A, KLHDC8B, KLHDC9, KLHL1, KLHL10, KLHL11, KLHL12, KLHL13, KLHL14, KLHL15, KLHL17, KLHL18, KLHL2, KLHL20, KLHL21, KLHL22, KLHL23, KLHL24, KLHL25, KLHL26, KLHL27, KLHL28, KLHL29, KLHL3,
KLHL30, KLHL31, KLHL32, KLHL33, KLHL34, KLHL35, KLHL36, KLHL38, KLHL4, KLHL40, KLHL41, KLHL42, KLHL5, KLHL6, KLHL7, KLHL8, KLHL9, KLK1, KLK10, KLK11, KLK12, KLK13, KLK15, KLK3, KLK4,
KLK5, KLK6, KLK7, KLK8, KLK9, KLKB1, KLKP1, KLLN, KLRA1P, KLRC1, KLRC3, KLRC4, KLRC4-KLRK1, KLRD1, KLRF2, KLRG1, KLRG2, KMO, KMT2A, KMT2B, KMT2C, KMT2D, KMT2E, KNCN, KNDC1,
KNG1, KNL1, KNOP1, KNSTRN, KNTC1, KPLCE, KPNA1, KPNA2, KPNA3, KPNA4, KPNA5, KPNA6, KPNB1, KPRP, KPTN, KRABD1, KRABD3, KRABD4, KRAS, KRCC1, KREMEN1, KREMEN2, KRI1, KRIT1, KRR1,
KRT10, KRT12, KRT13, KRT14, KRT15, KRT16, KRT16P2, KRT16P3, KRT17, KRT18, KRT18P55, KRT19, KRT19P2, KRT2, KRT20, KRT222, KRT23, KRT24, KRT25, KRT26, KRT27, KRT28, KRT32, KRT34, KRT35,
KRT36, KRT37, KRT38, KRT39, KRT4, KRT40, KRT5, KRT6A, KRT6B, KRT6C, KRT7, KRT71, KRT72, KRT73, KRT74, KRT77, KRT78, KRT79, KRT8, KRT80, KRT81, KRT82, KRT83, KRT84, KRT85,
KRT86, KRT8P41, KRT9, KRTAP1-1, KRTAP1-3, KRTAP1-5, KRTAP10-1, KRTAP10-10, KRTAP10-11, KRTAP10-12, KRTAP10-2, KRTAP10-3, KRTAP10-4, KRTAP10-5, KRTAP10-6, KRTAP10-7, KRTAP10-8, KRTAP10-9, KRTAP11-1, KRTAP12-1, KRTAP12-2, KRTAP12-3, KRTAP12-4, KRTAP13-2, KRTAP13-4,
KRTAP15-1, KRTAP16-1, KRTAP17-1, KRTAP19-1, KRTAP19-2, KRTAP19-3, KRTAP19-7, KRTAP19-8, KRTAP2-1, KRTAP2-2, KRTAP2-4, KRTAP20-1, KRTAP20-4, KRTAP21-1, KRTAP21-2, KRTAP22-1, KRTAP23-1, KRTAP24-1, KRTAP25-1, KRTAP26-1, KRTAP27-1, KRTAP3-1, KRTAP3-3, KRTAP4-11, KRTAP4-12,
KRTAP4-2, KRTAP4-3, KRTAP4-4, KRTAP4-5, KRTAP4-6, KRTAP4-8, KRTAP4-9, KRTAP5-1, KRTAP5-10, KRTAP5-11, KRTAP5-2, KRTAP5-5, KRTAP5-6, KRTAP5-7, KRTAP5-8, KRTAP5-9, KRTAP6-1, KRTAP6-3, KRTAP7-1, KRTAP9-2, KRTAP9-3, KRTAP9-4, KRTAP9-9, KRTCAP2, KRTCAP3,
KRTDAP, KSR1, KSR2, KTI12, KTN1, KTN1-AS1, KXD1, KY, KYAT1, KYAT3, KYNU, L1CAM, L1TD1, L2HGDH, L3HYPDH, L3MBTL1, L3MBTL2, L3MBTL3, L3MBTL4, LACC1, LACRT, LACTB, LACTB2, LACTBL1, LAD1,
LAG3, LAGE3, LAIR1, LAIR2, LALBA, LAMA1, LAMA2, LAMA3, LAMA4, LAMA5, LAMB1, LAMB2, LAMB3, LAMB4, LAMC1, LAMC2, LAMC3, LAMP1, LAMP2, LAMP3, LAMP5, LAMTOR1, LAMTOR2, LAMTOR3, LAMTOR4,
LAMTOR5, LANCL1, LANCL2, LANCL3, LAP3, LAPTM4A, LAPTM4B, LAPTM5, LARGE1, LARGE2, LARP1, LARP1B, LARP4, LARP4B, LARP6, LARP7, LARS1, LARS2, LAS1L, LASP1, LAT, LAT2, LATS1, LATS2, LAX1,
LAYN, LBH, LBP, LBR, LBX1, LBX2, LCA5, LCA5L, LCAT, LCE1A, LCE1C, LCE1D, LCE1E, LCE1F, LCE2A, LCE2B, LCE2C, LCE3A, LCE3D, LCE3E, LCE4A, LCE6A, LCK, LCLAT1, LCMT1,
LCMT2, LCN1, LCN10, LCN12, LCN15, LCN2, LCN6, LCN8, LCN9, LCNL1, LCOR, LCORL, LCP1, LCP2, LCT, LCTL, LDAH, LDB1, LDB2, LDB3, LDHA, LDHAL6A, LDHAL6B, LDHB, LDHC,
LDHD, LDLR, LDLRAD1, LDLRAD2, LDLRAD3, LDLRAD4, LDLRAP1, LDOC1, LEAP2, LECT2, LEF1, LEFTY1, LEFTY2, LEKR1, LEMD1, LEMD2, LEMD3, LENEP, LENG1, LENG8, LENG9, LEO1, LEP, LEPR, LEPROT,
LEPROTL1, LETM1, LETM2, LETMD1, LFNG, LGALS1, LGALS12, LGALS13, LGALS17A, LGALS2, LGALS3, LGALS3BP, LGALS4, LGALS7, LGALS7B, LGALS8, LGALS8-AS1, LGALS9, LGALS9B, LGALS9C, LGALSL, LGI1, LGI2, LGI3, LGI4

Gene set: CTCF
CCCTC-binding factor (zinc finger protein). This gene is a member of the BORIS + CTCF gene family and encodes a transcriptional regulator protein with 11 highly conserved zinc finger (ZF) domains. This nuclear protein is able to use different combinations of the ZF domains to bind different DNA target sequences and proteins. Depending upon the context of the site, the protein can bind a histone acetyltransferase (HAT)-containing complex and function as a transcriptional activator or bind a histone deacetylase (HDAC)-containing complex and function as a transcriptional repressor. If the protein is bound to a transcriptional insulator element, it can block communication between enhancers and upstream promoters, thereby regulating imprinted expression. Mutations in this gene have been associated with invasive breast cancers, prostate cancers, and Wilms' tumors. Alternatively spliced transcript variants encoding different isoforms have been found for this gene. [provided by RefSeq, Jul 2010] (NCBI Entrez Gene Database, 10664)
Link: http://www.ncbi.nlm.nih.gov/gene/10664
